Organism: Mus musculus (genes given as human orthologs)
Source: Harmonizome dataset MPO Gene-Phenotype Associations
Set type: phenotype
Association: gene-phenotype associations from phenotyping studies of knockout mice
Measurement: association by various assays depending on phenotype

Genes (20):
ALDH1A2 BMP4 CALR FENDRR FLRT3 FURIN GPC3 HIC1 HOXB4 MAB21L2 NR6A1 PITX2 PORCN SMAD1 SMAD5 SRD5A3 TFAP2A TP63 VANGL2 YAP1

Gene set: abnormal ventral body wall morphology
any structural anomaly of the anterior portion of a human body or the lower surface of an animal body comprised of ectoderm and mesoderm layers that encloses the body cavity (Mammalian Phenotype Ontology, MP_0003384)
Link: http://www.informatics.jax.org/searches/Phat.cgi?id=MP:0003384
